Organism: Rattus norvegicus
Source: Rat Genome Database disease ontology annotations
Evidence codes: ISO sequence orthology

Genes annotated directly (1):
- Scnn1b (sodium channel epithelial 1 subunit beta): ISO from OMIM; ISO from ClinVar PMID:12714866

Disease: Liddle Syndrome 1
An autosomal dominant disorder characterized by early-onset salt-sensitive hypertension, hypokalemia, metabolic alkalosis, and suppression of plasma renin activity and aldosterone secretion.
Identifier: DOID:9005031
Synonyms: LIDLS1; PSEUDOHYPERALDOSTERONISM; PSEUDOPRIMARY HYPERALDOSTERONISM
Parent terms: is a Liddle syndrome
